neurilemmoma
Xenopus tropicalis, Alliance of Genome Resources disease annotations

A neuroma that is characterized as a benign nerve sheath tumor that is composed of Schwann cells.

Identifier: DOID:3192
Synonyms: benign neurilemmoma; MPNST; neurilemmomas; neurilemmosarcoma; neurilemoma; neurinoma
Parent terms: is a cell type benign neoplasm; is a neuroma
Child terms with annotated genes: acoustic neuroma (12); schwannomatosis (6); peripheral nerve schwannoma (2)
Evidence codes: IEA electronic annotation

Associated genes (9):
- cdkn2b (cyclin-dependent kinase inhibitor 2B): implicated via orthology, IEA based on CDKN2A (Hsa)
- six1 (SIX homeobox 1): marker via orthology, IEA based on SIX1 (Hsa)
- nf2 (NF2, moesin-ezrin-radixin like (MERLIN) tumor suppressor): implicated via orthology, IEA based on NF2 (Hsa)
- pecam1 (platelet and endothelial cell adhesion molecule 1): marker via orthology, IEA based on PECAM1 (Hsa)
- lztr1 (leucine zipper like post translational regulator 1): implicated via orthology, IEA based on LZTR1 (Hsa)
- atad5 (ATPase family, AAA domain containing 5): marker via orthology, IEA based on ATAD5 (Hsa)
- kdr (kinase insert domain receptor): marker via orthology, IEA based on KDR (Hsa)
- serpine1 (serpin peptidase inhibitor, clade E (nexin, plasminogen activator inhibitor type 1), member 1): marker via orthology, IEA based on SERPINE1 (Hsa)
- snca (synuclein alpha): marker via orthology, IEA based on Snca (Rno)

Further genes annotated to more specific terms (14):
- tp53 (tumor protein p53)
- cdkn1a (cyclin-dependent kinase inhibitor 1A)
- igf1 (insulin like growth factor 1)
- kdm4b (lysine (K)-specific demethylase 4B)
- artn (artemin)
- cav1 (caveolin 1)
- vegfa (vascular endothelial growth factor A)
- coq6 (coenzyme Q6 monooxygenase)
- vegfb (vascular endothelial growth factor B)
- bdnf (brain-derived neurotrophic factor)
- fgfr1 (fibroblast growth factor receptor 1)
- gdnf (glial cell derived neurotrophic factor)
- smarcb1 (SWI/SNF related BAF chromatin remodeling complex subunit B1)
- ercc2 (excision repair cross-complementation group 2)
